# Ehlers-Danlos syndrome, dermatosparaxis type

Organism: Homo sapiens
Source: GenCC gene-disease validity submissions

Genes (2):
- ADAMTS2 (ADAM metallopeptidase with thrombospondin type 1 motif 2): strong (autosomal recessive, Genomics England PanelApp); definitive (autosomal recessive, Illumina) PMID:10417273 PMID:26765342; strong (autosomal recessive, Labcorp Genetics (formerly Invitae)) PMID:10417273 PMID:15373769; supportive (autosomal recessive, Orphanet) PMID:10417273; 3 more
- ADAMTSL2 (ADAMTS like 2): moderate (autosomal dominant, PanelApp Australia) PMID:26879370 PMID:33369194; supportive (autosomal recessive, Orphanet) PMID:33369194

Identifier: MONDO:0009161
